Organism: Canis lupus familiaris
Source: Gene Ontology annotations
Aspect: molecular function
Evidence codes: IEA electronic annotation

Genes annotated directly (1):
- SLC32A1 (solute carrier family 32 member 1): enables, IEA

GO term: glycine:proton antiporter activity
Enables the transfer of a solute or solutes from one side of a membrane to the other according to the reaction: glycine(out) + H+(in) = glycine(in) + H+(out).
Identifier: GO:0140799
Parent terms: is a proton transmembrane transporter activity; is a glycine transmembrane transporter activity; is a amino acid:monoatomic cation antiporter activity
